# activation of membrane attack complex

Organism: Mus musculus
Source: Gene Ontology annotations
Aspect: biological process
Evidence codes: IMP mutant phenotype; ISO sequence orthology

The activation of the membrane attack complex components of the complement cascade which can result in death of a target cell through cytolysis.

Genes annotated directly (3):
- C2 (complement C2): acts upstream of or within, ISO | involved in, ISO
- Cfb (complement factor B): involved in, ISO
- Cfh (complement component factor h): acts upstream of or within, IMP PMID:20813971

Genes annotated directly: acts upstream of or within, ISO (9):
Mbl2, Gzmk, C3, C1ra, C1s2, Masp2, C1s1, C1rb, Masp1

Identifier: GO:0001905
Synonyms: activation of MAC; MAC assembly; MAC formation; membrane attack complex assembly; membrane attack complex formation
Parent terms: is a complement activation
